# RARB 24833708 CHIPSEQ LIVER MOUSE

Organism: Mus musculus (genes given as human orthologs)
Source: ChEA3, literature ChIP-seq library
Content: genes bound by the factor in one published ChIP-seq study

Putative targets (1564):
A1CF, AAAS, AANAT, AARD, AARS1, AARSD1, ABHD10, ABHD4, ABI1, ABRAXAS2, ABT1, ACAD8, ACAP2, ACBD4, ACLY, ACP5, ACR, ACSBG2, ACSL5, ACSM3, ACTA1, ACTA2, ACTN4, ACY3, ADAM12,
ADAM17, ADAMTS2, ADAMTSL2, ADAP1, ADAP2, ADGRF2P, ADIPOQ, AEBP1, AEBP2, AGBL5, AGL, AGMAT, AGO3, AGO4, AGPAT2, AGRN, AIFM3, AIP, AK1, AK3, AKAP8L, AKIRIN1, ALCAM, ALDH1A1, ALDH1A3,
ALDOB, ALG1, ALG3, ALG6, ALK, ALOX12B, ALOXE3, ALPL, ALYREF, AMBN, AMH, AMHR2, AMN1, AMT, ANGPT4, ANGPTL4, ANK2, ANKDD1B, ANKFY1, ANKRD16, ANKRD34B, ANKRD36, ANKRD39, ANKS3, ANKZF1,
ANLN, ANXA2, ANXA9, AP1B1, AP1G2, APC2, APEH, APOH, APOL6, APTX, ARFGAP2, ARFIP2, ARHGAP18, ARHGAP23, ARHGDIA, ARHGEF11, ARHGEF2, ARID5A, ARK2C, ARL15, ARL4C, ARL4D, ARMC9, ARPC2, ARSG,
ART4, ARVCF, ASAH2, ASB1, ASGR2, ASH1L, ASPA, ASPSCR1, ATAD1, ATF4, ATF7IP, ATG2A, ATL2, ATN1, ATP13A1, ATP1B2, ATP2A2, ATP5PD, ATP5PO, ATP6V1B2, ATP6V1E2, ATP8B3, ATXN2, ATXN7L2, ATXN7L3,
AURKB, AVPR1B, B3GALT6, BAAT, BAHCC1, BAMBI, BANF1, BBC3, BBS1, BBX, BCAS3, BCL10, BCL2L1, BCL6, BCL9L, BDH1, BFAR, BHLHE40, BHLHE41, BICDL2, BIRC2, BLMH, BLTP3A, BMP3, BMP8A,
BNIP1, BOP1, BRD2, BRWD3, BSDC1, BSN, BTBD2, BTG1, BTN1A1, BTN2A2, BZW1, C1D, C1QL4, C1QTNF1, C1RL, C1S, C3AR1, CACNA1H, CACNA2D2, CACNG1, CACNG7, CADM4, CALD1, CAMLG, CAMSAP2,
CARHSP1, CARNS1, CASP14, CASTOR1, CBFB, CBLB, CBR1, CBX6, CCAR1, CCDC117, CCDC121, CCDC126, CCDC134, CCDC136, CCDC142, CCDC148, CCDC162P, CCDC24, CCDC3, CCDC40, CCDC43, CCDC50, CCDC57, CCDC74A, CCDC88C,
CCDC89, CCDC9, CCL1, CCL19, CCL24, CCL4, CCM2, CCN2, CCN3, CCN5, CCNA2, CCNYL1, CCR4, CCR8, CD160, CD248, CD27, CD302, CD320, CD40, CD7, CD8B, CDC14B, CDC37, CDC37L1,
CDC42EP2, CDC45, CDC5L, CDC6, CDCA7, CDCP1, CDH16, CDK2AP2, CDK3, CDK5RAP3, CDK9, CEBPD, CELSR1, CENPO, CEP131, CEP68, CES3, CFAP184, CFB, CGGBP1, CHADL, CHAF1B, CHDH, CHMP1A, CHRM1,
CHRNA7, CHRNE, CHST1, CHST5, CHTF18, CIMAP1B, CIMIP2B, CLCN2, CLCN7, CLDN14, CLDND1, CLEC10A, CLEC16A, CLEC3A, CLRN1, CMAHP, CMTM7, CNDP2, CNGA3, CNIH2, CNNM1, CNPY2, CNPY3, CNRIP1, CNTFR,
COG3, COL18A1, COL20A1, COL6A6, COLGALT2, COMMD5, COPS7A, COQ8A, COQ8B, COX10, COX11, COX20, COX7A1, COX7A2, COX7C, CPLX2, CPM, CPNE9, CPOX, CPPED1, CPSF7, CRAT, CREB3, CRK, CRKL,
CRTAC1, CRYM, CRYZL1, CS, CSF3, CSNK1A1, CSRNP1, CST3, CTCFL, CTDNEP1, CTNNA3, CUL2, CUL3, CUL9, CUX1, CUX2, CWC25, CXCL2, CXCR1, CXCR6, CYB561A3, CYB5D2, CYP2G1P, CYP2R1, CYP2W1,
CYTH4, DAGLB, DARS1, DAZAP2, DBN1, DCAF1, DCAF15, DCAF5, DCAKD, DCST1, DCTN4, DDI2, DDO, DDOST, DDR1, DDT, DDX6, DEF6, DEK, DENND10, DEXI, DGAT1, DGCR2, DGCR8, DGUOK,
DHDDS, DHX35, DHX8, DLG1, DLGAP4, DLK1, DLK2, DMRTC2, DMWD, DNAJA3, DNAJB11, DNAJB2, DNAJB5, DNAJC13, DNAJC21, DNAJC22, DNAJC27, DNAJC30, DNMT3L, DNPEP, DPF1, DPM2, DPP7, DPY19L4, DRC2,
DUSP5, DUSP7, DVL3, DXO, DYNC1I2, DYRK1B, DYRK3, DYTN, EAF2, EAPP, EDC3, EDEM1, EEF1G, EEIG1, EFNA1, EFNB2, EFNB3, EGR1, EGR2, EIF2B4, EIF2B5, EIF3A, EIF3C, EIF3I, EIF4A2,
EIF4A3, EIF4ENIF1, EIF4G1, EIF4H, EIF5A2, ELL3, ELOA, EMC6, EMILIN2, EMX1, ENOX1, ENSA, ENTPD8, EP300, EPHA2, EPHB3, EPHB4, EPHX3, EPPIN, ERAL1, ERCC5, ERGIC1, ERLIN1, ESD, ESPL1,
ETV4, ETV5, EVI2B, EXOC3, EXOG, EXOSC10, EXOSC6, EZH1, F2R, FABP5, FADS6, FAHD2A, FAM110D, FAM167B, FAM169BP, FAM174B, FAM181B, FAM193A, FAM20B, FAM43A, FANCG, FARSB, FASN, FBF1, FBH1,
FBLN1, FBLN2, FBLN7, FBP2, FBXL16, FBXL2, FBXO16, FBXO36, FBXO41, FBXO42, FBXO45, FBXO47, FBXW5, FDX2, FEV, FGF20, FGF7, FGFR1OP2, FGFR2, FGL2, FGR, FKBP2, FKBP5, FLII, FLNC,
FMNL1, FOXK1, FREM2, FRS2, FYTTD1, FZD2, FZD5, FZD8, G6PC1, G6PC2, GAA, GABPA, GABPB2, GADD45B, GALNTL5, GALR3, GAR1, GARIN1B, GARS1, GATA4, GATA5, GATAD1, GBE1, GBP6, GBX1,
GCK, GCNT2, GCSAM, GDI2, GEMIN4, GET4, GFOD1, GGCX, GGT5, GIMAP5, GIMAP7, GIMAP8, GIPR, GJA8, GJB2, GLCE, GLE1, GLIS2, GLP1R, GLRA3, GLYR1, GMCL1, GNAI2, GNAI3, GNAL,
GNAT3, GNB1, GNB1L, GNB2, GNL1, GNL2, GP1BA, GP1BB, GPAT2, GPATCH8, GPR161, GPR179, GPR62, GPR63, GPR87, GPX6, GRB2, GRINA, GRM6, GRN, GSK3A, GSK3B, GSPT1, GSTA3, GSTM3,
GTF2E1, GTF2H4, GTPBP10, GTPBP4, GTPBP8, GTSF1, GUCY1A1, GUCY1B2, GYG1, GZMB, H1-2, H1-7, H3C10, H4C11, H4C8, HAGHL, HAP1, HBEGF, HBQ1, HCAR1, HCN1, HCRT, HCRTR1, HDAC5, HECTD2,
HECW1, HECW2, HES1, HEY1, HIC2, HIGD2A, HINFP, HIPK1, HIPK4, HLF, HLTF, HMGXB3, HNRNPH3, HNRNPM, HP1BP3, HS3ST6, HSD11B1, HSD17B1, HSD17B2, HSD3B2, HSF5, HSPA13, HSPA9, HTR3A, HTR5A,
HUS1, HVCN1, HYI, IAH1, ICA1L, IDI1, IFIT1, IFNAR2, IFNL2, IFNL3, IFT57, IFT70B, IGFALS, IGFBP2, IGFBP4, IHO1, IKZF4, IL13, IL17RC, IL1A, IL1RAP, IL22RA1, IL4, IL7, ILKAP,
IMPA2, INA, ING1, INO80B, INPP4A, INPP4B, INPP5J, INPP5K, INSL6, INTS3, IP6K1, IRF6, IRS1, IRS2, ITGB1BP1, ITGB3, ITGB4, ITGB7, ITIH2, ITIH5, ITPK1, ITPRIPL2, JAML, KAT5, KAT7,
KBTBD3, KBTBD4, KCNC2, KCNJ12, KCNJ4, KCNJ8, KCNS1, KCTD20, KDM2A, KDM3B, KDM4B, KHK, KIF11, KIF15, KIF2C, KLC1, KLF16, KLHDC8A, KLHL12, KLHL24, KLHL42, KLKB1, KMT5A, KMT5B, KRI1,
KRT24, KRT39, KRT40, KRT7, KY, L1TD1, L2HGDH, LARP4B, LAT2, LBP, LBX2, LCMT1, LDAF1, LDHB, LECT2, LEFTY2, LENG1, LEPR, LEPROTL1, LETMD1, LGALS3BP, LGALS9, LIMA1, LIMK1, LIMK2,
LIN28A, LIPG, LITAF, LIX1L, LMAN1L, LMBRD1, LMBRD2, LMF2, LMTK1, LONP1, LPCAT1, LPCAT2, LPIN1, LPP, LRFN1, LRIG1, LRP1, LRP10, LRP6, LRRC14B, LRRC15, LRRC32, LRRC42, LRRC58, LRRC9,
LRRN4, LRRN4CL, LSM2, LTBP4, LTN1, LYPLA1, LYRM1, LZTR1, MALAT1, MAMDC4, MAP2K1, MAP2K2, MAP2K6, MAP3K11, MAP3K3, MAP3K8, MAPK15, MAPK1IP1L, MARCKSL1, MAST3, MAT2A, MATN4, MBIP, MBOAT7, MCCC2,
MCM10, MCM4, MDM2, MED15, MED24, MEN1, METTL14, METTL5, MEX3A, MEX3D, MFF, MFHAS1, MGAT4B, MIB1, MICAL3, MIR1-1, MIR147A, MIR16-1, MIR194-2, MIR208B, MIR215, MIR375, MIR377, MIS12, MIXL1,
MKNK1, MKS1, MLYCD, MMP19, MMP25, MMP28, MMP9, MNS1, MNT, MOAP1, MOB3A, MON2, MORC3, MOV10L1, MPC2, MPO, MPV17, MREG, MROH1, MRPL11, MRPL22, MRPL39, MRPL40, MRPL43, MRPL44,
MRPL51, MRPL52, MRPS10, MRPS18A, MRPS28, MSH2, MSLNL, MSTO1, MTAP, MTCH1, MTMR4, MTMR9, MTNR1A, MTSS1, MUL1, MX2, MXD3, MXD4, MXI1, MYBPHL, MYH4, MYH8, MYL2, MYL6B, MYO1C,
MYO1G, MYOZ2, MYT1, NAA15, NAA20, NAA25, NAA50, NAA60, NANOS2, NANS, NAT8B, NBEAL1, NCOA5, NDUFA6, NDUFB4, NDUFS8, NDUFV3, NEAT1, NECTIN3, NEFH, NEK5, NEMF, NETO2, NEUROD2, NFE2,
NFIB, NGDN, NGFR, NHEJ1, NHLRC1, NHLRC2, NIBAN2, NIF3L1, NINJ2, NKX2-2, NKX2-3, NKX2-5, NKX3-1, NLK, NMRK2, NMUR1, NOLC1, NOP16, NOTO, NOTUM, NOXA1, NPB, NPDC1, NPR1, NPY2R,
NPY5R, NQO2, NR2F6, NR5A2, NR6A1, NRBP2, NRIP1, NRP2, NRROS, NSUN3, NT5M, NTAQ1, NTN3, NUDT16L1, NUDT6, NUP107, NUP210L, NUP42, NUP85, NXF1, OAS2, OBP2A, OBSCN, ODAD4, OMD,
ONECUT3, OOEP, ORM1, ORMDL2, ORMDL3, OSBPL7, OSGIN2, OSTC, OTOR, P2RX2, P3H3, P4HA2, P4HB, PA2G4, PACS1, PACSIN1, PAF1, PAG1, PAIP2B, PAK6, PAN2, PANX2, PARK7, PARP10, PARP14,
PARVG, PATE4, PAX7, PAX8, PBXIP1, PCBP1, PCDHB17P, PCDHGA8, PCDHGC3, PCNX3, PCOLCE, PCOLCE2, PCYT1A, PDCD6, PDCD7, PDE5A, PDE6G, PDE7A, PDE9A, PDIA5, PDK4, PDLIM1, PDLIM2, PDXDC1, PEBP4,
PEDS1, PELI1, PELI3, PEX1, PEX2, PFAS, PFDN4, PGAM1, PGAM2, PGAP1, PGAP3, PGAP6, PGC, PGS1, PHB1, PHB2, PHF12, PHF2, PHGR1, PHLDB3, PHYHD1, PIAS3, PICK1, PIF1, PIGO,
PIN1, PIP4K2B, PIP5K1C, PITRM1, PKD1L2, PKDREJ, PLA2G3, PLA2G5, PLAC9, PLAUR, PLCB2, PLCB3, PLCE1, PLCXD2, PLEKHG2, PLEKHG6, PLEKHH1, PLEKHN1, PLIN5, PLK3, PLK5, PLSCR3, PLXNC1, PM20D1, PMEPA1,
PMS1, PMVK, PNKD, PNMA1, PNPLA6, POGLUT1, POLG, POLM, POLN, POLR1C, POLR1D, POLR2G, POLR3K, POMGNT1, PON3, POU5F2, POU6F1, PPHLN1, PPIB, PPIL1, PPIP5K1, PPP1R2, PPP1R3C, PPP2CA, PPP2R1B,
PPP2R5B, PPRC1, PRDM16, PRDM9, PRDX5, PRELID1, PRIM2, PRKACB, PRKAG1, PROCA1, PROCR, PRODH, PROX1, PROZ, PRPF3, PRPH, PRPSAP2, PRR15L, PRSS27, PRSS38, PRSS43P, PSAPL1, PSD, PSD3, PSMB4,
PSMC3IP, PSMC4, PSMD2, PSME3, PSORS1C2, PTBP1, PTBP3, PTGDR, PTGIS, PTGS1, PTPN3, PTPN7, PTPRN2, PTPRS, PUF60, PXT1, PYCR1, PYCR3, PYY, PZP, QRFP, QTRT1, QTRT2, R3HCC1, RAB10,
RAB18, RAB1B, RAB20, RAB24, RAB26, RAB44, RAB9A, RABAC1, RABEP1, RAC2, RAD52, RAD54L2, RAD9A, RAI1, RALY, RANBP3, RANGAP1, RARG, RASA3, RASGEF1C, RASGRP1, RASGRP2, RASSF3, RASSF8, RAVER1,
RBBP4, RBM15B, RBM3, RBM39, RBM4, RBM4B, RBM5, RBMS1, RBMS2, RBP3, RBX1, RCC1, REL, RELA, REM2, RETNLB, RETREG2, RFC1, RFC2, RFT1, RFX5, RGL3, RGS4, RHBG, RHOBTB2,
RHOJ, RHOT2, RIN1, RIPPLY3, RNF103, RNF112, RNF135, RNF151, RNF157, RNF19B, RNF215, RNF43, RNFT2, RNGTT, ROBO4, ROCK1, ROGDI, ROR2, RPA2, RPL10A, RPL19, RPL27, RPL36, RPP40, RPRD2,
RPS26, RPS28, RPS6KA4, RPS6KA5, RPUSD1, RPUSD2, RRAD, RRN3, RSL1D1, RSL24D1, RSPH9, RTN4RL2, RUNDC3A, RWDD2B, RYK, RYR1, S100A8, SACK1G, SACK1H, SAR1A, SATB1, SBK2, SCAF11, SCAF8, SCAMP4,
SCARA5, SCARNA10, SCD5, SCG5, SCN2B, SCN4A, SCNM1, SCNN1A, SCRIB, SCRT1, SCUBE1, SDF4, SDHA, SDHAF1, SDR42E1, SEC14L3, SEC22A, SEC61A1, SEC63, SEMA3F, SEMA4G, SEMA6B, SENP2, SENP5, SENP7,
SERAC1, SERINC3, SERINC5, SERPIND1, SESN1, SETD4, SETDB1, SF1, SF3B1, SFSWAP, SFT2D3, SGF29, SGPP1, SH2D4A, SH3BGRL2, SH3GL1, SH3PXD2A, SHC2, SHISA5, SHLD2, SHPK, SIL1, SIN3A, SIRT7, SIT1,
SIX5, SKIC8, SKIL, SLC12A9, SLC16A1, SLC16A11, SLC16A3, SLC16A5, SLC16A6, SLC16A7, SLC17A9, SLC1A6, SLC22A5, SLC25A1, SLC25A19, SLC25A20, SLC25A28, SLC25A33, SLC25A43, SLC26A11, SLC26A2, SLC29A4, SLC2A12, SLC2A4, SLC31A1,
SLC38A8, SLC39A1, SLC39A13, SLC39A8, SLC43A1, SLC43A2, SLC44A4, SLC4A1, SLC60A1, SLC61A1, SLC6A13, SLF2, SLFN5, SLX4, SMAGP, SMARCA4, SMARCC2, SMG5, SMIM11, SMPDL3B, SMTNL1, SMTNL2, SMU1, SMYD5, SNAP29,
SNAPIN, SNHG1, SNHG11, SNN, SNORA64, SNORD19, SNORD22, SNORD82, SNORD91A, SNRPA, SNU13, SNX16, SNX29, SNX4, SOCS3, SORCS2, SORT1, SOX12, SP7, SPAG5, SPATA2, SPATA24, SPIC, SPICE1, SPOCD1,
SPP1, SPRED3, SQLE, SRCIN1, SREBF1, SRGAP1, SRGAP2, SRP14, SRP68, SRRT, SRSF3, SRSF9, SRXN1, SSBP3, SSH1, ST3GAL1, ST8SIA2, STAG1, STAT6, STK11IP, STK16, STK31, STOML2, STX5, STXBP1,
SUGP1, SULF2, SUPT16H, SUV39H1, SYDE2, SYNC, SYNPO, SYT17, SYT2, SYT5, SYVN1, TACR2, TADA3, TAF7, TARBP2, TARS1, TBC1D10A, TBC1D16, TBC1D2B, TBC1D8, TBCA, TBCB, TBL1XR1, TBL3, TBPL1,
TBX21, TBX3, TCF20, TCF3, TCF7, TCHP, TEAD3, TEC, TECTB, TEKT3, TERB1, TERC, TERF2IP, TERT, TFB1M, TFF3, TFRC, THADA, THAP7, THEMIS, THOC3, THPO, THTPA, TICAM2, TIMELESS,
TIMM13, TIMM22, TIMP2, TIPE1, TJP3, TLE2, TLE6, TLK1, TLR5, TLR9, TMC4, TMCC3, TMED1, TMED9, TMEM102, TMEM106A, TMEM120B, TMEM123, TMEM132A, TMEM145, TMEM150A, TMEM151B, TMEM186, TMEM198, TMEM216,
TMEM229B, TMEM232, TMEM26, TMEM39A, TMEM50B, TMEM70, TMEM79, TMOD2, TMOD3, TMUB2, TNFRSF8, TNIP2, TNS3, TNS4, TOB1, TOMM70, TOP3A, TOP3B, TOPORS, TOR1B, TPM2, TRA2A, TRA2B, TRAF1, TRAF4,
TRAF7, TRAFD1, TRAM2, TRERF1, TRIM25, TRIM29, TRIM69, TRIM8, TRMT10C, TRMT6, TRNP1, TRPM7, TRPV1, TSC22D1, TSEN54, TSPAN1, TSPAN10, TSPAN15, TSPAN8, TSPYL4, TSSK6, TTC23L, TTC29, TTC38, TTC8,
TTC9B, TTC9C, TTLL11, TTLL3, TTLL9, TUBA1B, TUBA4A, TUBB2B, TUT4, TWIST2, TXLNA, TXNIP, TXNRD3, U2AF2, UAP1, UAP1L1, UBA7, UBALD1, UBE2J2, UBE3D, UBE4A, UBN2, UBXN1, UBXN2A, UCKL1,
UHMK1, ULK3, UPF1, UPF3A, UPK2, UPK3B, UQCRC1, UQCRC2, USH1G, USP12, USP14, USP30, USP37, USP7, UTS2B, VAMP2, VAMP8, VARS1, VAT1L, VCAM1, VCL, VEGFA, VGF, VMA12, VPREB3,
VPS13B, VPS18, VPS37B, VRK3, VSTM2L, VWA1, VWCE, WDFY1, WDR13, WDR37, WDR54, WDR89, WDR91, WFDC11, WFDC13, WHR1, WHRN, WIPF2, WIPI1, WNK4, WNT1, WNT6, WTAP, WTIP, XBP1,
XIRP1, XKR9, XPOT, XRN1, XTBD1, YIF1A, YIPF1, YPEL2, YPEL4, YWHAQ, ZBTB10, ZBTB16, ZBTB37, ZBTB38, ZBTB4, ZBTB40, ZBTB7A, ZBTB7B, ZBTB8A, ZC3H12A, ZC3H12C, ZDHHC13, ZDHHC14, ZFAND2B, ZFAND3,
ZFHX4, ZFP37, ZFYVE16, ZGLP1, ZHX1, ZHX3, ZMIZ2, ZNF235, ZNF276, ZSCAN12, ZSCAN5B, ZSWIM4, ZSWIM5, ZXDC
